GO term: positive regulation of adiponectin secretion
Species: Sus scrofa
Database: Gene Ontology annotations
Description: Any process that activates or increases the frequency, rate or extent of the regulated release of adiponectin from a cell.
Identifier: GO:0070165
Synonyms: up regulation of adiponectin secretion; up-regulation of adiponectin secretion; upregulation of adiponectin secretion
Parent terms: is a positive regulation of hormone secretion; is a positive regulation of protein secretion; is a positive regulation of multicellular organismal process; is a regulation of adiponectin secretion
Regulates: positively regulates adiponectin secretion
Aspect: biological process
Evidence codes: IEA electronic annotation

Genes annotated directly (1):
- C1QTNF3 (C1q and TNF related 3): involved in, IEA
